Organism: Homo sapiens
Source: DISEASES (Jensen lab), knowledge channel; confidence from 1 to 5

Genes annotated directly: confidence 4, UniProtKB-KW (30):
EPB41 GPI HK1 RPS15A HEATR3 TPI1 PIEZO1 KCNN4 VPS4A RPL35 KCNE5 ADA GCLC ACSL4 BPGM AK1 SLC19A1 CD59 LPIN2 GSR SLC2A1 ALDOA GSS RHAG CPOX
ATP11C G6PD AMMECR1 PGK1 RPL18

Genes annotated directly: confidence 5, MedlinePlus | confidence 4, UniProtKB-KW (53):
- ANK1 (ankyrin 1)
- BRCA1 (BRCA1 DNA repair associated)
- BRCA2 (BRCA2 DNA repair associated)
- BRIP1 (BRCA1 interacting DNA helicase 1)
- CDAN1 (codanin 1)
- CDIN1 (CDAN1 interacting nuclease 1)
- EPB42 (erythrocyte membrane protein band 4.2)
- ERCC4 (ERCC excision repair 4, endonuclease catalytic subunit)
- FANCA (FA complementation group A)
- FANCB (FA complementation group B)
- FANCC (FA complementation group C)
- FANCD2 (FA complementation group D2)
- FANCE (FA complementation group E)
- FANCF (FA complementation group F)
- FANCG (FA complementation group G)
- FANCI (FA complementation group I)
- FANCL (FA complementation group L)
- GATA1 (GATA binding protein 1)
- HBA1 (hemoglobin subunit alpha 1)
- HBA2 (hemoglobin subunit alpha 2)
- HBB (hemoglobin subunit beta)
- KIF23 (kinesin family member 23)
- KLF1 (KLF transcription factor 1)
- MAD2L2 (mitotic arrest deficient 2 like 2)
- PALB2 (partner and localizer of BRCA2)
- PKLR (pyruvate kinase L/R)
- RACGAP1 (Rac GTPase activating protein 1)
- RAD51 (RAD51 recombinase)
- RAD51C (RAD51 paralog C)
- RFWD3 (ring finger and WD repeat domain 3)
- RPL11 (ribosomal protein L11)
- RPL15 (ribosomal protein L15)
- RPL26 (ribosomal protein L26)
- RPL27 (ribosomal protein L27)
- RPL35A (ribosomal protein L35a)
- RPL5 (ribosomal protein L5)
- RPS10 (ribosomal protein S10)
- RPS17 (ribosomal protein S17)
- RPS19 (ribosomal protein S19)
- RPS24 (ribosomal protein S24)
- RPS26 (ribosomal protein S26)
- RPS27 (ribosomal protein S27)
- RPS28 (ribosomal protein S28)
- RPS29 (ribosomal protein S29)
- RPS7 (ribosomal protein S7)
- SEC23B (SEC23 homolog B, COPII component)
- SLC4A1 (solute carrier family 4 member 1 (Diego blood group))
- SLX4 (SLX4 structure-specific endonuclease subunit)
- SPTA1 (spectrin alpha, erythrocytic 1)
- SPTB (spectrin beta, erythrocytic)
- TSR2 (TSR2 ribosome maturation factor)
- UBE2T (ubiquitin conjugating enzyme E2 T)
- XRCC2 (X-ray repair cross complementing 2)

Genes annotated directly: confidence 5, MedlinePlus (12):
AMN, RPL36, RPS15, FAAP100, FANCM, ATRX, RPS27A, TRNT1, RPL31, ALAS2, ABCB7, CUBN

Further genes annotated to more specific terms (21):
- C1GALT1C1 (C1GALT1 specific chaperone 1)
- C3 (complement C3)
- CD46 (CD46 molecule)
- CFB (complement factor B)
- CFH (complement factor H)
- CFHR1 (complement factor H related 1)
- CFHR3 (complement factor H related 3)
- CFHR5 (complement factor H related 5)
- CFI (complement factor I)
- DGKE (diacylglycerol kinase epsilon)
- hsa-miR-145-5p
- hsa-miR-146a-5p
- LBR (lamin B receptor)
- PIGA (phosphatidylinositol glycan anchor biosynthesis class A)
- PIGT (phosphatidylinositol glycan anchor biosynthesis class T)
- RPS14 (ribosomal protein S14)
- SLC19A2 (solute carrier family 19 member 2)
- SLC40A1 (solute carrier family 40 member 1)
- SLC46A1 (solute carrier family 46 member 1)
- TBXAS1 (thromboxane A synthase 1)
- THBD (thrombomodulin)

Term: anemia
A hematopoietic system disease that is characterized by a decrease in the normal number of red blood cells.
Identifier: DOID:2355
Synonyms: anaemia; anemias
Parent terms: is a hematopoietic system disease
Child terms with annotated genes: microcytic anemia (10); hypochromic anemia (1); folic acid deficiency anemia (1); macrocytic anemia (6); normocytic anemia (108); Refractory Anemia (5)
